NONMMUG031455
Mus musculus, miEAA, NPInter mature

microRNAs (6):
mmu-miR-6361 mmu-miR-5124b mmu-miR-6369 mmu-miR-6410 mmu-miR-6413 mmu-miR-24-3p
